# regulation of translation in response to stress (GO:0043555)

Organism: Homo sapiens
Source: miEAA, GO Annotations indirect mature

microRNAs (68):
- hsa-miR-181d-5p
- hsa-miR-4722-5p
- hsa-miR-4724-3p
- hsa-miR-6859-5p
- hsa-miR-1301-5p
- hsa-miR-5197-3p
- hsa-miR-29a-3p
- hsa-miR-769-3p
- hsa-miR-218-5p
- hsa-miR-1237-3p
- hsa-miR-1296-5p
- hsa-miR-193b-3p
- hsa-miR-1911-5p
- hsa-miR-320c
- hsa-miR-6502-5p
- hsa-miR-4729
- hsa-miR-4509
- hsa-miR-320a-3p
- hsa-miR-181b-5p
- hsa-miR-518c-3p
- hsa-miR-15b-5p
- hsa-miR-5195-3p
- hsa-miR-4524a-3p
- hsa-miR-636
- hsa-miR-6868-3p
- hsa-miR-3672
- hsa-miR-5696
- hsa-miR-6758-5p
- hsa-miR-526b-5p
- hsa-miR-6165
- hsa-miR-1253
- hsa-miR-125b-5p
- hsa-miR-15a-5p
- hsa-miR-6864-3p
- hsa-miR-4733-5p
- hsa-miR-4262
- hsa-miR-4429
- hsa-miR-3125
- hsa-miR-6756-5p
- hsa-miR-16-5p
- hsa-miR-181c-5p
- hsa-miR-638
- hsa-miR-4654
- hsa-miR-450b-3p
- hsa-miR-4744
- hsa-miR-1248
- hsa-miR-320d
- hsa-miR-518d-3p
- hsa-miR-181a-5p
- hsa-miR-518a-3p
- hsa-miR-186-3p
- hsa-miR-195-5p
- hsa-miR-3916
- hsa-miR-21-5p
- hsa-miR-503-5p
- hsa-miR-145-5p
- hsa-miR-4769-5p
- hsa-miR-518f-3p
- hsa-miR-320b
- hsa-miR-6766-5p
- hsa-miR-6856-5p
- hsa-miR-770-5p
- hsa-miR-9-3p
- hsa-miR-520f-5p
- hsa-miR-4712-5p
- hsa-miR-191-5p
- hsa-miR-4713-3p
- hsa-miR-518b
